# HOXD4 (homeobox D4)

Organism: Homo sapiens
Source: ChEA3 tissue library, osteoblast
Content: genes co-expressed with the factor in samples of this tissue

Co-expressed genes (300):
HOXD8, AC009336.19, HOXD3, RP3-507I15.1, RNASET2, RP11-255I10.1, HOXD1, HOXA9, AC073072.7, MTATP6P1, RP11-386G11.11, SPDYE5, RP11-231C14.4, HOXD9, BNIP3P1, NPIPA7, RP11-334L9.1, MTND5P11, TPM3P8, LDHAP4, HOXA10, JSRP1, NPIPB3, RP11-430C1.2, LLNLF-176F2.1,
RAC2, RELN, FGF7P1, SNRPFP1, RP11-51F16.8, AC079922.2, RP3-437C15.1, CKS1BP3, ASNSP4, HMGN2P23, RP11-481E4.1, HMGN2P3, HOXA7, ATP5MGP2, AC009302.2, AC243587.1, HMGN2P5, HOXA1, GS1-184P14.2, RP11-474G23.1, RP11-761N21.2, RP11-261C10.7, HOXA13, PPP1R14BP3, RP11-436H11.1,
CTD-2342I9.1, EEF1A1P16, AK2P2, CTC-512J14.7, RP11-1012A1.4, RPL36AP15, LDOC1, RWDD4P2, RPS26P34, AC024592.12, SKINT1L, RP11-681N23.1, RP11-402P6.12, RP11-713H12.1, KRT18P10, SOX13, RPL36AP39, GAPDHP70, RPS4XP11, RP11-234A1.1, RPL18AP3, SPTLC1P1, RP1-309K20.6, RPS20P24, HOXA11,
NBPF6, EEF1A1P11, MTND2P9, RP11-347C12.1, FOXI3, RP11-166B2.1, KB-226F1.4, EVX1, AQP7P1, CTB-63M22.1, AC022210.2, AC023283.1, EEF1A1P5, HSBP1L1, RP11-934B9.3, EEF1A1P12, FTH1P15, RP11-212D19.4, ST13P12, NUS1P1, LDHAP7, MT-ND4, RP1-317E23.6, HOXC8, RPL23AP59,
MTND2P28, CORIN, RP11-85G20.2, EIF4HP1, MGST1, RPL3P4, RPS20P2, FDX1P1, RP11-274B21.2, NF1P11, RPS4XP20, RPL5P22, PTX3, AC104843.3, MBD2, CES1P1, SNRPEP4, CYCSP1, RP11-819M15.2, CTD-2244C20.1, RP11-447L10.1, FAM86FP, RHOT1P3, MTCYBP18, POTEKP,
RPS26P28, ST13P4, BARX1, RPS4XP22, RPS20P22, CH507-396I9.7, KLHL2P1, RP11-566K11.2, CLIP3, RPS16P9, AC098614.2, HOXA4, RP11-164C12.1, ITGB1P1, HAND2, RPL6P27, PPIAP11, NDUFC2-KCTD14, RP11-144C15.2, RP11-507E23.1, ATP6V1G2-DDX39B, VN1R2, MAPK3, FRG1BP, AP000619.6,
CALCOCO2, FEM1AP1, PSMD12P1, RP11-1046B16.1, RP11-756P10.3, ARHGEF34P, AGAP12P, AC009487.6, AC092642.1, OR51J1, HOXA3, AC098817.5, CTD-2014N11.1, MTND1P27, OR4F2P, RP11-197O8.1, DUXAP6, E2F6P2, RP11-420O16.2, AP000275.64, RP11-272G22.3, RP11-504E21.1, MYPN, HOXC4, PTMAP5,
RP11-555K2.2, LAPTM4BP2, ANO3, RP5-961K14.2, RPS26P6, RPS26P11, HOXC6, NPIPA2, ARHGAP42P2, SCUBE3, GNRHR2P1, RP11-665C16.9, RPL26P31, RP11-255B23.1, RP11-5O23.1, ATF6B, BTBD8, RAPGEF3, IGF2BP2, SLC7A13, COMP, FABP4, RP11-757O6.4, CD4, FTLP10,
RP11-544O24.2, EEF1A1P13, DENND10P1, RPS7P8, NKX2-2, PLEKHA2, RPL12P38, ATXN2, FTH1P23, ZNF725P, RPS2P48, HOXC5, RPL12P32, ASS1P11, NBEAL1, AGMO, SDHDP2, RPL23AP12, SLC25A20P1, HNRNPA1P42, RP11-216N21.1, HMGN2P7, RP11-629P16.1, RP11-253E3.1, TCEA1P2,
TERF1P4, AC003006.7, RP11-598P20.5, GS1-124K5.9, PRELID3BP5, RXFP2, OLA1P1, KRTAP1-5, GAPDHP38, RP11-641D5.1, SRP9P1, TMEM14DP, CITED2, GTF2IP20, NR2F1, FTH1P3, RP11-330L19.1, CTD-2021A8.3, ANGPT1, HOXC9, YAP1P1, RP11-483K5.2, FAM86HP, RP5-1106E3.1, NFIC,
RP11-269C4.1, DPH1, BMS1P15, AC104634.3, RP11-193H5.2, AC025750.5, NIFKP2, HNRNPA1P52, CLEC3B, MTCO1P18, CPM, CALM3, HSPB6, RP11-12M9.3, CYTIP, MTRNR2L5, MTND5P13, TAOK3, RP4-764D2.1, RPL15P2, CTD-2369P2.12, SPAG17, PPIAP25, HSPA2, CYP4F35P,
RCN1P2, RCN3, UQCRHL, GTF2IP13, RPS23P2, YIPF3, SDF4, AC011933.2, SCN8A, MTND4P12, FTH1P16, RTL5, CBX4, PCOLCE, ZBTB7A, TBX19, CERCAM, HOXA2, RP11-244H3.4, RP11-810P12.1, YBX1P10, RP11-104D3.2, ABCC11, RP11-141P6.1, ANKRD30BP1
